Transcription factor: ZNF671 (zinc finger protein 671)
Species: Homo sapiens
Database: ChEA3 tissue library, liver
Content: genes co-expressed with the factor in samples of this tissue

Co-expressed genes (300):
ZNF211, RSRP1, SF3B1, ZNF418, ZNF549, ADD1, ZNF224, ZNF530, GPBP1, ZIK1, ZNF419, OFD1, DCAF5, ZNF256, RBM5, ZNF160, ZNF182, ZNF548, ZBTB40, INPP5D, ZNF606, PPP4R3A, ANAPC4, OGA, ZNF135,
ZNF611, MYLIP, ZNF304, HP1BP3, SRSF5, FAR1, NAP1L4P1, INTS6L, ZNF711, PDCD4, ZNF14, ZNF607, SACM1L, HERC2P3, ZNF558, ABCA7, RBM39, ZNF329, ZNF547, ZNF83, GLCCI1, SPART, BEX4, GPR174, VN1R51P,
RAB39B, PTPN7, ZNF614, MBD1, SLC35E2B, BTRC, SYNRG, LSM14A, ZNF17, ZRANB3, ZNF667, ZNF432, HERC2P2, ZNF776, IKZF1, STAT4, SENP6, ZNF875, ZNF266, PDE7A, NRDC, SLC9A6, NT5C2, ZNF431, ZNF439,
ZNF610, SPATA9, SP3, DDX5, RHOH, COL4A5, MTF2, SUGP2, ZNF227, CTC-359D24.3, TIA1, ZNF701, CTD-2331H12.5, BRD2, PRPF39, ZSCAN12, ZGRF1, SOS1, ZNF225, ZNF440, PRSS46P, ADCY7, COLQ, ZNF195, RP11-420K14.1,
ZNF792, PRKCQ, KDM4C, HNRNPDL, ZNF416, TSC1, VPS39, ABCC5, AC074141.1, S100PBP, RGL4, SLC25A36, INPP4A, MCTP2, RP11-1396O13.1, ZNF551, ZNF134, UBE2Q2, ZC3H7A, ZNF761, HERC2P9, ZNF84, RESF1, STK26, ZNF730,
MOV10, ATG14, ZNF518B, MTMR8, GAB1, DMTF1, TESK2, POLI, CPAP, C11orf21, MYSM1, RP11-673E1.3, USP20, ZNF177, BRD1, ZSCAN26, CELF2, ZSCAN4, DENND1C, NLRC3, YTHDC1, WAC, PLEKHH1, WDR48, TBC1D3K,
ZFP28, PTK2B, PRSS50, APBB1, STAP1, C10orf88, COL4A6, CAB39, ZNF420, ZNF43, RADX, DOCK2, ZSCAN18, JARID2, DPY19L3, PPIP5K2, ZNF223, ZNF600, ZNF317, RASGRP1, DCP2, PBX2, MAGED1, RP11-293A21.2, EGFL8,
ZNF737, LNPEP, ZNF615, MAGED4B, CD244, IL12RB2, PPP1R21, SP4, ZDHHC17, MLC1, ELF2, DENND2D, RP11-488L18.4, RCBTB1, FAM219B, DZIP3, TRIM6, FTH1P22, PI4KAP2, FAM111A, CEP135, ZNF841, NAA16, AL355480.4, RP11-705C15.2,
TOP3B, FAM9A, TLN1, ZNF625, RBM6, ACAP1, VPS8, ZNF577, SEMA4D, CDAN1, TCEAL8, PLXNC1, STK17A, ZBTB34, FGD3, LDB1, APOBEC3G, DYRK1A, SNX32, MARCHF7, TIGD7, DRAXINP1, ZMYM3, AC004824.1, AC004824.2,
ZNF154, FLRT3, AMMECR1, PTPN4, MEX3C, ZNF334, NCOA1, ZNF222, KDM6A, ITGA4, ZSCAN25, GAS2L1P2, TOX, AKAP8L, KEL, ZNF204P, NKTR, MIS12, WASH5P, ZNF502, GGA3, JAK2, ZNF235, GAB3, PGBD1,
OSBPL8, AP1G2, GALC, CTBP2, CD160, TTC13, CAPRIN2, NCBP3, LCP1, ZBED4, GAPDHP52, EIF4HP2, ARHGAP19, OTUD5, TMEM50B, ZNF248, CCDC160, NFATC2IP, HAUS3, ZNF630, HPS4, MED23, SH2D1A, PPP1R12A, WDR82,
PDCL3P4, KHNYN, PABIR2, ZSCAN29, IL23R, CENPT, CRAMP1, CRELD1, HNRNPA1P27, ADD3, MED28, WSB1, PIM2, TMEM164, OSBPL2, CDK5R1, EOMES, RP11-599B13.9, FNBP4, ASXL1, ZNF525, ZNF197, CH17-258A22.4, KCTD7, MOSPD1
